TG(22:0/22:1(13Z)/20:2n6)
Homo sapiens, Harmonizome dataset HMDB Metabolites of Enzymes

Link: http://www.hmdb.ca/metabolites/HMDB46593
Set type: metabolite
Association: protein-metabolite associations by manual literature curation
Measurement: association by literature curation

Genes (34):
- APOA1 (apolipoprotein A1)
- APOA4 (apolipoprotein A4)
- APOA5 (apolipoprotein A5)
- APOB (apolipoprotein B)
- APOC3 (apolipoprotein C3)
- APOE (apolipoprotein E)
- CD36 (CD36 molecule (CD36 blood group))
- CEL (carboxyl ester lipase)
- CES1 (carboxylesterase 1)
- CETP (cholesteryl ester transfer protein)
- CPT1A (carnitine palmitoyltransferase 1A)
- CPT1B (carnitine palmitoyltransferase 1B)
- CPT2 (carnitine palmitoyltransferase 2)
- DGAT1 (diacylglycerol O-acyltransferase 1)
- DGAT2 (diacylglycerol O-acyltransferase 2)
- LIPA (lipase A, lysosomal acid type)
- LIPC (lipase C, hepatic type)
- LIPE (lipase E, hormone sensitive type)
- LIPF (lipase F, gastric type)
- LIPG (lipase G, endothelial type)
- LPL (lipoprotein lipase)
- MGLL (monoglyceride lipase)
- MOGAT1 (monoacylglycerol O-acyltransferase 1)
- MOGAT2 (monoacylglycerol O-acyltransferase 2)
- MOGAT3 (monoacylglycerol O-acyltransferase 3)
- MTTP (microsomal triglyceride transfer protein)
- P4HB (prolyl 4-hydroxylase subunit beta)
- PLB1 (phospholipase B1)
- PNLIP (pancreatic lipase)
- PNLIPRP1 (pancreatic lipase related protein 1)
- PNLIPRP2 (pancreatic lipase related protein 2 (gene/pseudogene))
- PNPLA3 (patatin like domain 3, 1-acylglycerol-3-phosphate O-acyltransferase)
- PNPLA4 (patatin like domain 4, phospholipase and triacylglycerol lipase)
- SLC27A1 (solute carrier family 27 member 1)
